Organism: Mus musculus
Source: Alliance of Genome Resources disease annotations
Evidence codes: IEA electronic annotation

Associated genes (1):
- Il1rn: implicated via orthology, IEA based on IL1RN (Hsa)

Disease: interleukin-1 receptor antagonist deficiency
An autoinflammatory disease characterized by joint swelling and pain, pustular rash, oral mucosal lesions, and fetal distress that has material basis in homozygous mutation in the IL1RN gene on chromosome 2q14.
Identifier: DOID:0061225
Synonyms: autoinflammatory disease due to interleukin-1 receptor antagonist deficiency; Chronic recurrent multifocal osteomyelitis 2, with periostitis and pustulosis; CRMO2; deficiency of interleukin(IL)-1 receptor antagonist; Deficiency of Interleukin-1 Receptor Antagonist; deficiency of interleukin-1 receptor antagonist (DIRA)
Parent terms: is a autosomal recessive disease; is a chronic recurrent multifocal osteomyelitis; is a Hereditary Autoinflammatory Diseases; is a periostitis
